# Mouse 31 Sncg

Organism: Mus musculus
Source: Enrichr library Allen Brain Atlas 10x scRNA 2021
Set type: marker genes of a cell type
Resource: https://portal.brain-map.org/

Up-regulated or higher (606):
Rbm4b, Tmem80, mt-Nd4, Cct4, Eif4ebp2, Ndufb6, Dennd10, Scnm1, Prdx2, Mrps10, Kantr, Gm14326, Ttc33, Eif3k, Hmgb3, Atp5f1c, Tmem126b, Prkrip1, Rps13, Dnajc18, Ypel5, Zfp664, Rnmt, Eef2k, Fkbp5,
Ube2j1, Rnf115, C9orf72, Rps6kb1, Larp1b, mt-Co1, Farsb, Mfsd11, Cct7, Pip4p2, Vma22, Nudc, Ndufv2, Dpysl5, Trappc13, Mfap3l, Csdc2, Ndufs2, Timcc, Denr, Yars1, Rsl1d1, Rbm8a, Mrpl23, Mettl9,
Rmdn3, Nkap, Mrpl27, Rack1, Terf2, Mthfd2, Rexo2, Aars1, Fut8, BC003331, Naxe, Ubfd1, Pip4p1, Rab39b, Trmt112, Pdcd11, Gm40841, Ndufb8, Mpdz, Trim62, Gatad2a, Hmbox1, Adamts17, Max, Pex5,
Spryd7, Atmin, Nudt5, Ip6k2, Naa15, Ftl1-ps1, Cct5, B630019K06Rik, Fabp5, Lsm6, Ndufb11, Tbc1d9, Ppid, Cuedc2, U2af1, Acyp2, Hax1, Pcbp1, Pusl1, Snrpa1, Extl2, Fkbp3, Eef1e1, Ddx3y, Tmed4,
Mrpl50, Taf15, Emc2, Rprd1b, Txnl4a, Sdhaf1, Bcas2, Pum3, Tmpo, Ndufa12, Psma5, Vat1, Gadd45gip1, Mrpl45, Vps72, Krtcap2, Ell2, Idh3b, Erbin, Dus2, Eps8, B230217O12Rik, 2810001G20Rik, Sesn2, Azi2,
Rps15a, Pag1, Nudt11, Pja1, Cct3, Rnf181, Zfp367, Timm17a, Tmem230, Supt3, Ankra2, Prxl2b, Gcsh, Mafg, Smim30, Slc7a5, Mgat5b, Hapstr1, Tsr3, Cyfip1, Shfl, Agpat5, Ubxn2a, Wars1, Bola2,
Trappc4, Cdc123, Isca2, Mpdu1, Trappc3, Sox2, Tut4, Lonp1, Slc7a1, Slx9, Itsn1, Clint1, Dpf2, Agpat3, Plppr1, Creg1, Mrpl43, Peds1, Cope, Hipk1, Ciapin1, Phb1, Ndufc2, Uri1, C1galt1,
Imp3, Ap4s1, Uqcrfs1, Rassf3, Abcd2, Psmd4, Fmn1, Mrpl12, Cnih1, Ncoa3, Tatdn1, Gclm, Aptx, Dhx36, mt-Atp8, Gm14325, Mtss1, Hcfc1r1, Gm29514, Jkamp, Phb2, Gng4, Slc17a8, 2510009E07Rik, Hspd1,
Nsfl1c, Metap2, Ufm1, Slc6a15, Aldh18a1, Smim26, Emc4, Lgi2, Tmem160, Gm14305, Npy1r, Cdv3, Chordc1, 2410004B18Rik, Gnptg, Nono, Ubxn1, Spout1, Gar1, Phf5a, Anapc15, Rab18, Cfap36, Anapc13, Syf2,
Psmb4, Gnl3, Tbl1x, Ndufaf3, Usf2, Hrh2, Tpp1, Gpatch4, Hpf1, Strap, Anp32e, Pfdn4, Chd2, Mid1ip1, Rabac1, Dlst, Trp53i11, Tmem11, Retreg3, Erp29, Snrpd2, Eif4ebp1, Gusb, Lamp2, Park7,
Rnf5, Rab39a, Mrpl13, Psmb6, Ankrd50, Klhl24, Yjefn3, Rabggtb, Snhg12, Tcp11l1, Ier3ip1, Sephs2, Mgat1, Fundc2, Macroh2a1, Lnpk, Sfxn1, Dph5, Impdh1, Get1, Rpl7a, Fundc1, Ppp1r14b, Ahsa1, Cst3,
Trappc1, Kxd1, Ugp2, Pcyt1b, Stk32c, Tdrkh, Slc22a23, Plekha3, Tmem33, Gm20696, Psma2, Eef1d, Ttc9c, Cops5, Leprotl1, Chd4, Bltp2, Cacng4, Suz12, Enho, Pdhb, Hikeshi, Ift81, Slc25a44, Tmem192,
Ppa1, Glod4, Vezf1, Erlin2, Micos13, Rgs16, Suds3, Dctn3, Fgf1, Homer2, Atf5, Upf3b, Eif3c, Krt1, Tmco1, Coprs, Cisd2, Gns, Rpl7l1, Psmc1, Abtb1, Socs5, Ppp4c, Wdr37, Rpl12,
Timm8a1, Napa, Cacybp, Chac1, Dnajc12, Tm2d3, Slc38a7, Stx4a, Sar1b, Slc1a4, Urm1, Ptpn11, Gars1, Srp68, Mrps34, Ndufv1, Eif3d, Rgs8, Rif1, Lars1, Prrc1, Nagk, Trir, Ranbp1, Samd4,
Rpl31, Celf6, Tial1, Ddit3, Arhgef11, Prr3, Rpl15, Mrpl21, St6gal1, Gm14295, Slc38a9, Mthfd1l, Naf1, Uqcc1, Grpel1, Zscan26, Cops4, Ppp1r11, Paip2b, Glul, Kars1, Sh3bp5l, Brcc3, Mrpl52, Auh,
Ube2q2, Acot13, Eif3e, Ccdc82, Csnk2b, Sdhb, Cnr1, Mrpl48, Psat1, Arl2, Nudt21, Hsd17b12, Scrt1, Psmd11, Arfrp1, Dcaf12, Lrrc58, Mrps15, Msantd4, Slc25a33, Ap3s2, Ndufs8, Rab21, Endod1, Nop58,
Zfp292, Skint6, Pts, Gfpt1, Spcs2, Ttc28, Golga7, Cep164, Zfp622, Aurkaip1, Scarb2, Ccnh, Wdr77, Nap1l3, Ltap1, Rdx, Ggct, Cygb, Hspa9, Vldlr, Ahsa2, Trappc2, Polr3h, Crebrf, Tmx3,
Pole4, Vbp1, Eprs1, Med8, Pmm1, Dnlz, Ca2, Tcp1, Aimp1, Atg3, mt-Cytb, 2310061I04Rik, Zranb1, Cops8, Eef1b2, Tsen34, Mrpl19, Dhx32, Thyn1, Sec61g, Surf1, Rrs1, Herpud1, Cars1, Tmem222,
Mtss2, Brd2, Cct2, Psen1, Sgpl1, Sfr1, Dlx5, Adarb1, Csk, Nop53, Zhx3, Grb10, Cebpg, Ubr5, Fam114a2, Tsen2, Kctd12, Neu1, Zfp788, Mtln, Zfand2b, Mettl23, Arl5a, Phf10, Akt1,
Tmem126a, Psmd10, Cab39l, Glrx3, Snrk, Ttc1, Mphosph8, Hipk2, Prkx, Brd3os, Mrpl24, Pfdn6, Sdhc, Znrd2, Exoc3, Acsl1, St6galnac6, Vdac3, Cep170, Kif21b, Gm26763, Ndufa1, Timm10, Med21, St8sia4,
G3bp1, Fam20c, Amfr, Psmc6, Zfand1, Asns, Gtf3c6, Morf4l1, Atp6v1h, Mrpl32, Mrpl42, Pbdc1, Tnks, Igbp1, Coro1c, Eif4b, Gdap1l1, Slc3a2, Prmt3, Ino80e, Ndufaf4, Slc39a7, Rhobtb3, Eif2s3x, Gm48228,
Sarnp, Mir670hg, Cops6, Mbd3, Capza1, Mrto4, Laptm4b, Col25a1, Ciao2a, Gm6563, Zfp617, Eny2, Ccdc186, Kdg4, Ormdl3, Bdh1, Pgls, Cited2, Cep120, Sdf2, Pgrmc2, Vps26c, Commd9, Zfp317, Dnajc8,
Dut, Ndufa11, Lamtor3, Sf3b6, Rpl7a-ps5, Get3, Prxl2a, Arl14ep, Zfp512, Rnf4, Ngrn, Stip1, Nadk, Rps19bp1, Stoml2, Iars1, Xpot, Stk11, Uhrf2, Slc25a5, Psme3, Txn1, Siah3, Rfk, Dazap2,
Rab10os, Gna11, Mrpl33, Slc38a2, Eif6, Atraid, Hsdl1, AW549877, Bscl2, GM28285, Dipk2a, 4833439L19Rik, Rtraf, Metap1d, Bcat1, Mtfr1l, Lamtor4, Zfp346, Txnl1, Rpl13a, Rpl36al, Faxc, Lgr4, Sars1, Dcx,
Ccar1, Snx32, C1qbp, Tmx1, Rpl30, Hspa13

Down-regulated or lower (31):
Pcdh15, Sv2b, Camk2a, Vxn, Pcdh9, Vsnl1, 5730522E02Rik, Slc8a1, Grm5, Nedd4l, Adcy1, B4galt6, Dpp10, Grin2a, Pkia, Pde1a, Unc5c, Plcb1, Gnai1, Dync1i1, Gria3, Rgs7, Kcnb2, Syt16, Cntn3,
Rit2, Cadm1, Tenm1, Grm7, Cap2, Marchf1
